Organism: Rattus norvegicus
Source: Reactome, Enrichment Map gene sets
Note: members projected from human orthologs

Genes (2):
Sdk1, Sdk2

Pathway: SDK interactions
Identifier: 10185285
